Thromboembolism
Homo sapiens, DisGeNET, all sources

UMLS: C0040038
Class: Pathologic Function

Score 0.3 or more (12):
- LPA (lipoprotein(a))
- F2 (coagulation factor II, thrombin)
- JAK2 (Janus kinase 2)
- PROC (protein C, inactivator of coagulation factors Va and VIIIa)
- F5 (coagulation factor V)
- F7 (coagulation factor VII)
- F12 (coagulation factor XII)
- GAS6 (growth arrest specific 6)
- PLAT (plasminogen activator, tissue type)
- PLAU (plasminogen activator, urokinase)
- PROS1 (protein S)
- MERTK (MER proto-oncogene, tyrosine kinase)

Score 0.1 to 0.3 (11):
- CBS (cystathionine beta-synthase)
- EPOR (erythropoietin receptor)
- F13A1 (coagulation factor XIII A chain)
- HABP2 (hyaluronan binding protein 2)
- INHBA (inhibin subunit beta A)
- MTHFR (methylenetetrahydrofolate reductase)
- PRDX1 (peroxiredoxin 1)
- PIGA (phosphatidylinositol glycan anchor biosynthesis class A)
- PRKAR1A (protein kinase cAMP-dependent type I regulatory subunit alpha)
- FCGR2C (Fc gamma receptor IIc (gene/pseudogene))
- MMACHC (metabolism of cobalamin associated C)

Score below 0.1, mostly text-mined (2):
- A2M (alpha-2-macroglobulin)
- ENTPD1 (ectonucleoside triphosphate diphosphohydrolase 1)
